Organism: Homo sapiens
Source: ChEA3 tissue library, adipose
Content: genes co-expressed with the factor in samples of this tissue

Co-expressed genes (300):
UBXN6, CORO1B, GPS1, TRMT2A, SGTA, RBM42, BAD, ZFPL1, RABL6, DPP7, TMEM175, ABHD17A, UBE2J2, DUS1L, NOC4L, NELFB, POLRMT, RFNG, MCRIP1, CCDC124, CCDC22, ALDH16A1, RHOT2, PFKL, FBXW5,
TMUB1, PGLS, CPTP, LMF2, TSR3, SSBP4, MRPL4, LRRC45, ZNF768, ESS2, JOSD2, YJU2, ZNF358, CAVIN3, ZBTB17, MBD3, SCAND1, COPE, SLC2A4RG, NTHL1, MIIP, KIAA2013, CSNK1G2, CTBP1, RANBP3,
MAP3K10, GUK1, MRPL41, ZNF524, CAPN10, PIGQ, FAAP20, FBXL15, LRP3, GLI4, CCDC61, MRPL38, INTS11, SLC75A1, CIAO3, CCDC106, CLTB, PAXX, TCEA2, ASPSCR1, FAM174C, BTBD2, TRMT61A, MIB2, TMEM161A,
GTPBP6, ZNRD2, FASTK, RHBDD3, ZFTRAF1, HSPBP1, ZGPAT, UCKL1, ARL2, PPP1R16A, C1orf159, LRFN4, GET4, GIPC1, E4F1, BBLN, APBA3, FUZ, IKBKG, SIRT6, YIPF2, CDK2AP2, KATNB1, MZT2B, NR1H2,
PTOV1, MRPS34, ZDHHC12, TAB1, NDUFA11, SCNN1D, MRPL28, POLR2L, CEP131, GALK1, ATG4B, AXIN1, CHLSN, TSPO, NME3, STRN4, PSMB10, SLC38A10, DVL1, SCYL1, NT5C, NDUFV1, TMEM259, FKBP8, SELENOO,
RPS19BP1, FAM89B, NDOR1, RALY, OXLD1, NECAB3, PPP1R12C, STUB1, AURKAIP1, GPAA1, HCFC1R1, NOSIP, SCRIB, SLC39A3, TBL3, NUBP2, KLHL17, METTL26, ENTPD6, PIN1, SSNA1, IDUA, RNF126, LIME1, ZNF775,
TRIR, SGSM3, MLST8, IRF2BP1, TOR2A, ACD, TBCB, SAMD1, NFKBIB, ADCK5, PEX10, FZR1, HDAC10, NAPRT, NAGLU, STK11, PEX11G, ALKBH7, IRX2-DT, CACTIN, CDC34, BSG, TRAPPC6A, SPSB3, ANTKMT,
TELO2, SF3A2, ZNF787, MOSPD3, PUF60, CHMP1A, MACROD1, MRPS26, DDA1, GSTP1, PANK4, DECR2, MRPL43, TMEM129, MXD4, TOLLIP, SIVA1, CRAT, FAAP100, OGFR, ATP13A2, KEAP1, TSC22D4, EPN1, NELFA,
GAS2L1, HEXIM2, DMPK, RNPEPL1, RNH1, PRDX5, STRA13, GRINA, C1orf35, MAP2K2, NDUFS8, MAP1LC3A, RABEP2, POLR2E, DOHH, DDX54, PTDSS2, RP4-583P15.15, TP53I13, SDHAF1, NDUFB7, ABHD16B, GNB2, SLC49A3, PHPT1,
SAC3D1, NAA38, LZTR1, MLF2, ADRM1, PYCR2, MPG, FBF1, TSSC4, C16orf86, RPUSD1, DCAF15, EVI5L, TRIP6, SCAMP3, MMP17, DDRGK1, KIFC2, INPP5E, GSDMD, TSPAN4, RABAC1, PRXL2B, ZDHHC8, TMEM147,
NFKBIL1, DAZAP1, ZNF579, TUSC1, GPR108, POP7, ATP5F1D, UBAC1, NAGPA, RAB11B, MON1A, DUS3L, ARHGDIA, TOM1, CFAP410, C8orf82, BORCS6, ARSA, IGSF8, RGS19, MRPL34, EXOSC5, MICOS13, TLE5, TSEN34,
MADCAM1, RBCK1, MED24, TEX264, NAPA, ECI1, LHPP, TUBGCP2, ARFRP1, CTB-50L17.10, NOXA1, CST3, TRABD, ZNF511, RTL8C, HPS1, LYPLA2, ELOB, H2AJ, FAM234A, TYK2, GPR137, HSPB1, ARRDC1, TREX1

Transcription factor: HMG20B (high mobility group 20B)
